Set: Hyaluronan/mRNA-binding protein
Species: Homo sapiens
Database: Harmonizome dataset InterPro Predicted Protein Domain Annotations
Link: https://www.ebi.ac.uk/interpro/entry/IPR006861
Set type: protein domain
Association: protein-protein domain associations by sequence similarity to domain signatures
Measurement: association by computational motif search

Genes (18):
- USP17L19 (ubiquitin specific peptidase 17 like family member 19)
- USP17L3 (ubiquitin specific peptidase 17 like family member 3)
- HABP4 (hyaluronan binding protein 4)
- USP17L12 (ubiquitin specific peptidase 17 like family member 12)
- USP17L13 (ubiquitin specific peptidase 17 like family member 13)
- USP17L18 (ubiquitin specific peptidase 17 like family member 18)
- USP17L11 (ubiquitin specific peptidase 17 like family member 11)
- USP17L24 (ubiquitin specific peptidase 17 like family member 24)
- USP17L17 (ubiquitin specific peptidase 17 like family member 17)
- USP17L22 (ubiquitin specific peptidase 17 like family member 22)
- USP17L10 (ubiquitin specific peptidase 17 like family member 10)
- USP17L21 (ubiquitin specific peptidase 17 like family member 21)
- USP17L1 (ubiquitin specific peptidase 17 like family member 1)
- USP17L7 (ubiquitin specific peptidase 17 like family member 7)
- USP17L2 (ubiquitin specific peptidase 17 like family member 2)
- USP17L5 (ubiquitin specific peptidase 17 like family member 5)
- SERBP1 (SERPINE1 mRNA binding protein 1)
- USP17L20 (ubiquitin specific peptidase 17 like family member 20)
